Organism: Drosophila melanogaster
Source: FlyEnrichr library Anatomy GeneRIF
Set type: genes linked to the term through PubMed papers that mention both

Genes (57):
Rab23, sd, hth, mei-41, nmo, Scr, Pkn, Stat92E, Ubx, ct, Ir25a, Cyp301a1, br, Doc1, Doc3, Marcal1, hh, bw, mirr, salm, wg, tant, Mmp1, Wnt5, drl,
up, mop, sqz, Egfr, e, shakB, tup, Acp65Aa, zfh2, rn, put, Duox, Ir93a, pk, ara, ds, CycE, dpp, tn, nab, Pi3K92E, Dll, cry, en, bi,
Doc2, Hr38, Rap1, zip, resilin, yki, stg

Gene list: adult integumentary system
